Factor: ZNF701 (zinc finger protein 701) (part 1 of 2)
Species: Homo sapiens
Database: GTRD 20.06
Method: at least one ChIP-seq meta-cluster of the factor in the promoter, -1000 to +100 bp from the transcription start site

Bound genes (3748):
A2M-AS1, AAMP, AAR2, AARS2, AASDH, AATBC, ABCA15P, ABCC5-AS1, ABCD1, ABCD4, ABCE1, ABHD12, ABHD16A, ABHD17C, ABHD18, ABHD2, ABI1, ABI2, ABL1, ABR, ABTB3, AC002310.4, AC004053.1, AC004231.3, AC005013.1,
AC005696.1, AC005746.2, AC005920.1, AC007250.1, AC007950.2, AC008440.3, AC008443.4, AC008572.1, AC008663.1, AC008738.1, AC008764.5, AC008957.3, AC008966.2, AC009088.3, AC009127.1, AC009133.2, AC009133.4, AC009522.1, AC009961.1, AC010198.1, AC010271.2, AC010280.1, AC010327.5, AC011511.3, AC011815.1,
AC012313.7, AC012313.9, AC012317.1, AC012366.1, AC013356.2, AC015813.4, AC016027.1, AC016405.2, AC016738.1, AC019254.1, AC021016.3, AC022098.2, AC022146.2, AC022509.4, AC023669.1, AC026785.3, AC027277.2, AC027335.1, AC027801.1, AC034102.3, AC034102.6, AC051619.8, AC064836.3, AC068724.1, AC068831.6,
AC073957.1, AC078980.1, AC079305.1, AC079447.1, AC084082.1, AC087623.2, AC087749.2, AC090115.1, AC090360.1, AC091271.1, AC092142.2, AC092567.1, AC093072.1, AC093904.1, AC096920.1, AC098828.2, AC099524.1, AC100835.1, AC104461.1, AC104532.2, AC104662.2, AC105219.2, AC108134.2, AC108751.4, AC110769.2,
AC111149.2, AC114489.1, AC116025.2, AC120498.9, AC121761.2, AC124067.4, AC128687.2, AC128709.1, AC132872.2, AC133552.5, AC134043.2, AC134312.4, AC135048.3, AC135782.3, AC139530.1, AC142472.1, AC144450.1, AC145285.3, AC211433.2, AC233992.3, AC245014.3, AC245041.2, AC246787.2, ACAD8, ACADM,
ACADSB, ACAN, ACCS, ACER2, ACIN1, ACKR3, ACOT7, ACP1, ACP2, ACSL4, ACTB, ACTG1P25, ACTN1, ACTN1-DT, ACTR3, ACVR2B-AS1, ADAM15, ADAM17, ADAM22, ADAP2, ADARB1, ADAT2, ADGRB2, ADGRE5, ADGRF4,
ADGRG1, ADGRG6, ADGRL1, ADGRV1, ADIPOQ, ADNP, ADPGK, ADPRH, ADPRHL1, ADRA1D, ADRM1, ADSS2, AFMID, AFTPH, AGAP3, AGFG1, AGFG2, AGK, AGK-DT, AGO2, AHCTF1, AHCYL1, AHCYL2, AHI1, AHI1-DT,
AHNAK, AIFM1, AJ003147.1, AJ009632.2, AJUBA, AK9, AKAP1, AKAP1-DT, AKAP10, AKAP11, AKAP13, AKAP3, AKAP9, AKNA, AKNAD1, AKT1, AKT2, AL008635.1, AL008721.2, AL021578.1, AL023693.1, AL023803.3, AL023806.1, AL031665.2, AL033528.2,
AL034428.1, AL035420.3, AL049840.4, AL080317.1, AL096869.3, AL117335.1, AL121790.2, AL121796.1, AL121929.1, AL133387.1, AL136131.3, AL136985.2, AL137802.2, AL137856.1, AL138760.1, AL138762.1, AL139246.4, AL158151.3, AL158152.2, AL158847.1, AL160006.1, AL160411.1, AL161640.1, AL161937.1, AL162231.2,
AL162258.2, AL353708.3, AL353803.4, AL355001.2, AL355994.3, AL356488.2, AL357033.3, AL357127.1, AL357314.1, AL358472.4, AL358933.1, AL359182.1, AL359258.2, AL359710.1, AL359711.2, AL360268.2, AL365436.2, AL450992.1, AL512380.2, AL513211.1, AL590666.3, AL627171.1, AL645939.4, AL645941.1, ALAD,
ALAS1, ALCAM, ALDH3A2, ALDH3B2, ALDH7A1, ALDOA, ALG10, ALG10B, ALG13, ALG3, ALOX12B, ALOX5, AMD1, AMER1, AMMECR1L, AMOTL2, AMZ2P1, ANAPC10, ANAPC16, ANAPC5, ANGEL1, ANKEF1, ANKRD11, ANKRD13B, ANKRD17,
ANKRD2, ANKRD24, ANKRD28, ANKRD36, ANKRD40, ANKRD46, ANKS6, ANO6, ANP32A, ANXA2, ANXA4, AOPEP, AOX1, AP000769.2, AP001160.3, AP001178.1, AP001267.2, AP001363.2, AP001437.1, AP003396.3, AP003419.3, AP004609.3, AP006621.1, AP1M1, AP2B1,
AP3S1, AP3S2, AP4E1, AP4M1, AP5M1, APC2, API5, APOBEC3B, APOBEC3H, APOL2, APOLD1, APRT, AQP3, AQR, ARAP2, ARB2A, AREG, ARF3, ARFGAP2, ARHGAP11A, ARHGAP32, ARHGDIB, ARHGEF1, ARHGEF10, ARHGEF12,
ARHGEF16, ARHGEF19, ARHGEF26, ARHGEF26-AS1, ARHGEF4, ARID1A, ARID1B, ARID2, ARID4B, ARID5B, ARK2N, ARL14EP, ARL14EPP1, ARL2, ARL2-SNX15, ARL5B, ARMC1, ARMC2, ARMC6, ARMH3, ARMH4, ARNT, ARNT2, ARNT2-DT, ARPC1A,
ARPC5L, ARRDC1, ARRDC2, ASB6, ASCC1, ASCC2, ASH1L, ASPG, ASPH, ASTL, ATAD2, ATAD3A, ATAD5, ATF1, ATF3, ATF6, ATF6-DT, ATG101, ATG12, ATG16L1, ATG16L2, ATG3, ATG4D, ATG7, ATG9B,
ATIC, ATN1, ATP12A, ATP13A4, ATP1A1, ATP1B1, ATP2A2, ATP2B1, ATP2B4, ATP5MC2, ATP5MJ, ATP5PF, ATP6AP1, ATP6V0A4, ATP6V0D1, ATP6V0D1-DT, ATP6V1C1, ATP8B1, ATP8B1-AS1, ATP8B2, ATR, ATXN1, ATXN2L, ATXN3, ATXN7,
ATXN7L1, AUNIP, AUP1, AURKAIP1, AVPI1, AVPR1B, AVPR1B-DT, AXL, AZGP1P2, AZIN1, B3GNT4, B4GALT1, B4GAT1, B4GAT1-DT, BACH2, BAG6, BAIAP2, BAIAP2-DT, BAIAP3, BAK1, BANF1, BANK1, BASP1, BASP1-AS1, BATF,
BAZ2A, BAZ2B, BBC3, BBLN, BBOF1, BCAP31, BCAR1, BCAR3, BCAS4, BCDIN3D, BCKDK, BCL2L2, BCL2L2-PABPN1, BCL3, BCL7B, BCL9L, BCS1L, BDKRB1, BDKRB2, BDNF-AS, BEND6, BHLHA15, BHLHE40, BHLHE40-AS1, BICDL1,
BLOC1S4, BLOC1S5, BLOC1S5-TXNDC5, BMERB1, BMI1, BMP7, BMPR2, BMS1, BMS1P4, BMS1P4-AGAP5, BNIP1, BNIP2, BNIPL, BOD1, BOD1L1, BOK, BORCS8, BPHL, BRAF, BRD2, BRI3, BRI3BP, BRINP2, BRIX1, BRK1,
BRME1, BRMS1, BRWD1, BSG, BTBD1, BTG3-AS1, BTK, BTRC, BYSL, C12orf57, C12orf76, C15orf40, C17orf75, C19orf47, C1orf159, C1orf21, C1orf220, C1QL4, C1QTNF6, C21orf58, C21orf91, C2CD5, C2orf15, C2orf42, C2orf76,
C5AR1, C5AR2, C5orf24, C6orf141, C6orf47, C8orf33, C9orf43, C9orf72, CA11, CA12, CA13, CAAP1, CAB39L, CACNB2, CACNB3, CACNG4, CACUL1, CALB1, CALHM2, CALHM3, CALM1, CAMK2D, CAMP, CAMSAP1, CAND1,
CANT1, CAPN13, CAPN7, CAPN8, CAPRIN2, CAPS, CAPS2, CARD14, CARMIL1, CARNMT1, CASKIN2, CASP7, CASP9, CASTOR3P, CASZ1, CATSPERE, CBFB, CBR1, CBR3-AS1, CCAR2, CCDC106, CCDC107, CCDC12, CCDC122, CCDC125,
CCDC126, CCDC137P1, CCDC159, CCDC174, CCDC183, CCDC192, CCDC40, CCDC57, CCDC59, CCDC62, CCDC82, CCDC86P2, CCDC88C, CCDC9, CCDC97, CCN5, CCNC, CCND3, CCNDBP1, CCNK, CCNP, CCNYL7, CCT7, CCT8, CD109,
CD151, CD164, CD22, CD274, CD276, CD55, CD59, CD63, CD63-AS1, CD81, CD8A, CD99, CDC14A, CDC20, CDC20-DT, CDC26, CDC34, CDC42BPG, CDC42EP4, CDC42SE1, CDC50B, CDC73, CDCA2, CDH24, CDH26,
CDH3, CDIPT, CDIPTOSP, CDK13, CDK17, CDK5RAP1, CDK5RAP2, CDK9, CDKN1B, CDKN2C, CDS1, CDSN, CDYL, CEACAM16-AS1, CEBPA, CEBPA-DT, CEBPB-AS1, CELSR1, CEMIP2, CENPN, CENPP, CENPQ, CENPT, CENPW, CEP120,
CEP131, CEP170B, CERCAM, CERS2, CFAP276, CFAP298, CFAP298-TCP10L, CFAP418, CFAP418-AS1, CFAP45, CFAP52, CFAP54, CFAP65-AS1, CFAP69, CFAP73, CFL1, CFLAR, CGRRF1, CHD3, CHD9, CHDH, CHILL1, CHKA, CHLSN, CHMP4B,
CHP1, CHRD, CHRM1, CHRM1-AS1, CHST12, CHST15, CHTF18, CHTF8, CHTOP, CIBAR1, CIBAR1-DT, CIC, CILK1, CIRBP, CITED2, CIZ1, CKB, CLASP2, CLASRP, CLCF1, CLCN3, CLDN12, CLDN6, CLDN7, CLDND1,
CLIC4, CLIP4, CLK1, CLK3, CLN3, CLN6, CLN8, CLN8-AS1, CLNK, CLNS1A, CLPB, CLPP, CLPTM1, CLPX, CLTC, CLUH, CMAS, CMC2, CMTR1, CMYA5, CNBD2, CNEP1R1, CNGA1, CNNM4, CNOT11,
CNOT2, CNOT9, CNP, CNPY4, CNTD1, COA1, COA3, COA5, COASY, COG1, COG3, COG8, COIL, COL1A1, COL23A1, COL4A2, COL6A4P1, COMMD2, COMMD4, COMT, COMTD1, COPB1, COPS2, COPS4, COPS5,
COPS7B, COQ4, COQ5, COQ8B, CORO1C, CORO2A, COX16, COX4I1, COX5A, COX7A2, COXFA4L2, CP, CPB2-AS1, CPEB2, CPEB2-DT, CPEB3, CPPED1, CPSF1, CPSF4, CPSF6, CRBN, CRCP, CREB3, CREBL2, CREBRF,
CREBZF, CRIP2, CRKL, CROCCP2, CRYBG2, CRYGEP, CRYZL1, CSAD, CSK, CSNK1D, CSPP1, CSTF3, CSTF3-DT, CSTPP1, CTDSP1, CTDSP2, CTNNBL1, CTNS, CTSB, CTSD, CTU2, CUEDC1, CUEDC2, CUL2, CUL3,
CUL9, CWF19L1, CYB561, CYB561D1, CYP3A43, CYP4B1, CYP4F22, CYP4F3, CYP4F8, CYREN, DAAM1, DAB2IP, DACT1, DAG1, DALRD3, DAP, DAXX, DAZAP1, DBF4B, DBI, DBN1, DBNDD2, DBP, DCAF11, DCAF13,
DCAF4, DCAF7, DCDC1, DCDC2, DCLK2, DCP1A, DCPH1, DDIT4-AS1, DDR1, DDX1, DDX18, DDX20, DDX39B, DDX39B-AS1, DDX47, DDX55, DDX59, DDX59-AS1, DDX6, DEF8, DENND4A, DEPDC4, DET1, DFFA, DGAT1,
DGAT2, DGKQ, DHDDS, DHDH, DHFR2, DHH-AS1, DHODH, DHRS13, DHX16, DHX33, DHX34, DHX35, DHX8, DIABLO, DIAPH1, DIDO1, DIMT1, DIP2A, DKFZP434A062, DLC1, DLG5, DLGAP4, DLL1, DLX2-DT, DLX4,
DMAP1, DMRT2, DNAAF11, DNAAF5, DNAH11, DNAH7, DNAI1, DNAJA2, DNAJA2-DT, DNAJB12, DNAJB2, DNAJC10, DNAJC16, DNAJC17, DNAJC19, DNAJC2, DNAJC21, DNAJC22, DNAJC24, DNAJC25, DNAJC25-GNG10, DNAJC27, DNAJC27-AS1, DNAJC5B, DNAJC7,
DNALI1, DNASE1, DNASE1L2, DNMBP, DNMT1, DNPEP, DOC2A, DOC2B, DOCK5, DOK7, DOLK, DOP1A, DOP1B, DPF1, DPH6, DPH6-DT, DPP9, DPY19L1, DPY19L4, DRC1, DRG2, DSCAM-AS1, DSE, DST, DSTYK,
DTL, DTNA, DTWD1, DTYMK, DUS1L, DUSP16, DUSP23, DUSP6, DXO, DYNC1I1, DYNC1LI1, DYNC2I2, DYNLL1, DYNLRB2, DYNLT2, DYRK1A, DYRK3, DYRK3-AS1, E2F6, E4F1, EAPP, ECE2, ECI1, ECI2, ECI2-DT,
ECSIT, EDC4, EDDM13, EDEM1, EEF1A1P23, EEF1AKMT3, EEF1D, EEF2, EEIG1, EEIG2, EFHD1, EFNA1, EFNA3, EFR3B, EGR1, EHD1, EHD4, EHMT1, EIF1AD, EIF1B, EIF2AK2, EIF2B4, EIF2B5, EIF2D, EIF3D,
EIF3F, EIF3G, EIF4A1, EIF4A2, EIF4A3, EIF4E1B, EIF4ENIF1, EIF4G1, EIF5, EIF5B, EIPR1, ELAPOR1, ELF2, ELK1, ELK4, ELMOD3, EMC4, EMC7, EMC8, EML6, EMP2, ENC1, ENPP3, ENPP5, ENSG00000064489,
ENSG00000105793, ENSG00000115239, ENSG00000124224, ENSG00000124593, ENSG00000125695, ENSG00000130703, ENSG00000141858, ENSG00000154874, ENSG00000158169, ENSG00000163156, ENSG00000167774, ENSG00000168852, ENSG00000170919, ENSG00000179082, ENSG00000184012, ENSG00000186301, ENSG00000186493, ENSG00000186854, ENSG00000188185, ENSG00000197099, ENSG00000197943, ENSG00000198106, ENSG00000203441, ENSG00000204055, ENSG00000205534,
ENSG00000205579, ENSG00000205622, ENSG00000205794, ENSG00000214289, ENSG00000214900, ENSG00000215154, ENSG00000215878, ENSG00000218198, ENSG00000219993, ENSG00000223396, ENSG00000223398, ENSG00000223478, ENSG00000223485, ENSG00000224032, ENSG00000224467, ENSG00000224579, ENSG00000225416, ENSG00000225442, ENSG00000225506, ENSG00000225511, ENSG00000225975, ENSG00000226212, ENSG00000226239, ENSG00000226942, ENSG00000226944,
ENSG00000226965, ENSG00000227141, ENSG00000227486, ENSG00000227589, ENSG00000227799, ENSG00000228043, ENSG00000228236, ENSG00000228274, ENSG00000228323, ENSG00000228450, ENSG00000228481, ENSG00000228700, ENSG00000228737, ENSG00000228791, ENSG00000228903, ENSG00000228917, ENSG00000228918, ENSG00000229473, ENSG00000229539, ENSG00000229766, ENSG00000229931, ENSG00000230385, ENSG00000230710, ENSG00000231170, ENSG00000231468,
ENSG00000231802, ENSG00000231909, ENSG00000231920, ENSG00000232065, ENSG00000232104, ENSG00000232212, ENSG00000232874, ENSG00000232903, ENSG00000233396, ENSG00000233780, ENSG00000233797, ENSG00000233806, ENSG00000233871, ENSG00000233937, ENSG00000234261, ENSG00000234695, ENSG00000235021, ENSG00000235685, ENSG00000236591, ENSG00000237352, ENSG00000237753, ENSG00000237854, ENSG00000237879, ENSG00000238045, ENSG00000238058,
ENSG00000239899, ENSG00000239969, ENSG00000240216, ENSG00000241143, ENSG00000242136, ENSG00000242770, ENSG00000242911, ENSG00000243491, ENSG00000244513, ENSG00000245694, ENSG00000245750, ENSG00000245904, ENSG00000246263, ENSG00000247317, ENSG00000247735, ENSG00000248275, ENSG00000248740, ENSG00000248903, ENSG00000248925, ENSG00000249116, ENSG00000249240, ENSG00000249572, ENSG00000250299, ENSG00000251161, ENSG00000251550,
ENSG00000252787, ENSG00000253125, ENSG00000253320, ENSG00000253455, ENSG00000253553, ENSG00000253582, ENSG00000253603, ENSG00000253669, ENSG00000253852, ENSG00000253959, ENSG00000254286, ENSG00000254699, ENSG00000254732, ENSG00000254929, ENSG00000254973, ENSG00000255236, ENSG00000255254, ENSG00000255427, ENSG00000255439, ENSG00000255508, ENSG00000255568, ENSG00000255606, ENSG00000255966, ENSG00000255992, ENSG00000256044,
ENSG00000256206, ENSG00000256237, ENSG00000256514, ENSG00000256632, ENSG00000256950, ENSG00000257379, ENSG00000257839, ENSG00000257921, ENSG00000258017, ENSG00000258325, ENSG00000258446, ENSG00000258691, ENSG00000258704, ENSG00000258754, ENSG00000258924, ENSG00000258957, ENSG00000259088, ENSG00000259251, ENSG00000259319, ENSG00000259347, ENSG00000259467, ENSG00000259522, ENSG00000259562, ENSG00000259826, ENSG00000259867,
ENSG00000260101, ENSG00000260156, ENSG00000260249, ENSG00000260430, ENSG00000260608, ENSG00000260669, ENSG00000260735, ENSG00000260778, ENSG00000261067, ENSG00000261071, ENSG00000261220, ENSG00000261235, ENSG00000261431, ENSG00000261717, ENSG00000261759, ENSG00000261832, ENSG00000262099, ENSG00000262302, ENSG00000262660, ENSG00000262728, ENSG00000262879, ENSG00000262962, ENSG00000263709, ENSG00000263809, ENSG00000263884,
ENSG00000263917, ENSG00000264545, ENSG00000266527, ENSG00000266575, ENSG00000267001, ENSG00000267174, ENSG00000267280, ENSG00000267598, ENSG00000267751, ENSG00000268364, ENSG00000269921, ENSG00000270149, ENSG00000270775, ENSG00000271040, ENSG00000271119, ENSG00000271495, ENSG00000271853, ENSG00000271855, ENSG00000271938, ENSG00000271991, ENSG00000272086, ENSG00000272172, ENSG00000272195, ENSG00000272273, ENSG00000272438,
ENSG00000272524, ENSG00000272617, ENSG00000272677, ENSG00000272721, ENSG00000272822, ENSG00000272853, ENSG00000272894, ENSG00000272916, ENSG00000272967, ENSG00000273015, ENSG00000273062, ENSG00000273084, ENSG00000273137, ENSG00000273155, ENSG00000273299, ENSG00000273432, ENSG00000273654, ENSG00000273674, ENSG00000274430, ENSG00000275198, ENSG00000276087, ENSG00000276116, ENSG00000276576, ENSG00000276784, ENSG00000277013,
ENSG00000277602, ENSG00000278013, ENSG00000278773, ENSG00000278966, ENSG00000279005, ENSG00000279140, ENSG00000279255, ENSG00000279259, ENSG00000279283, ENSG00000279378, ENSG00000279407, ENSG00000279602, ENSG00000279613, ENSG00000279631, ENSG00000279799, ENSG00000280032, ENSG00000280050, ENSG00000280139, ENSG00000280186, ENSG00000280194, ENSG00000280217, ENSG00000280232, ENSG00000280303, ENSG00000280331, ENSG00000280362,
ENSG00000280365, ENSG00000280440, ENSG00000280607, ENSG00000280671, ENSG00000280778, ENSG00000280893, ENSG00000280904, ENSG00000280987, ENSG00000281348, ENSG00000281501, ENSG00000281676, ENSG00000282988, ENSG00000283234, ENSG00000283299, ENSG00000283352, ENTPD2, ENTPD3-AS1, ENTPD6, ENTPD8, ENY2, EOGT, EOLA1, EOLA1-DT, EOLA2, EOLA2-DT,
EPAS1, EPB41L1, EPCAM, EPCIP-AS1, EPHA6, EPIC1, EPN3, EPOR, EPRS1, EPS8, EPS8L1, EPS8L2, EPX, ERBB2, ERBB3, ERCC1, ERF, ERGIC1, ERICH6, ERICH6-AS1, ERLEC1, ERLIN1, ERLN, ERMARD, ERMP1,
ERN1, ERO1B, ERP27, ESF1, ESRP1, ESRP2, ESRRB, ESYT1, ESYT2, ESYT3, ETHE1, ETS2, ETV3, EVL, EVPL, EVPLL, EXD1, EXD2, EXD3, EXOC2, EXOC5, EXOC6, EXOG, EXOSC3, EXOSC6,
F7, F8, FAAP100, FAAP20, FABP5P3, FAF1, FAHD1, FALEC, FAM107B, FAM110C, FAM117B, FAM120B, FAM131A, FAM131B-AS2, FAM133B, FAM13A, FAM151B-DT, FAM162A, FAM168A, FAM174C, FAM178B, FAM227B, FAM228B, FAM234B, FAM3C,
FAM43A, FAM47E, FAM86C2P, FAN1, FANCE, FANCL, FASTKD5, FAUP4, FBXL5, FBXL9P, FBXO27, FBXO31, FBXO34, FBXO34-AS1, FBXO38, FBXO4, FBXO6, FBXW11, FBXW7, FBXW8, FCHO1, FCHSD2, FEM1B, FER1L4, FERMT2,
FFAR2, FGD5-AS1, FGF22, FHDC1, FHIP1A, FHIP1A-DT, FHIP2A, FIBP, FIG4, FIRRE, FIRRM, FITM2, FKBP4, FKBP9, FKRP, FKTN, FKTN-AS1, FLOT1, FMC1, FMN1, FMO9P, FNDC11, FNDC3A, FNDC3B, FNDC7,
FNTB, FOCAD, FOCAD-AS1, FOSB, FOSL2, FOXA1, FOXA3, FOXJ2, FOXJ3, FOXK2, FOXN2, FPGT, FPGT-TNNI3K, FPR1, FRA10AC1, FRAT1, FRG1, FRG1-DT, FRG1BP, FRG1HP, FRMD4B, FRMD6, FRS2, FRS3, FST,
FUBP3, FUNDC2, FURIN, FUT8, FXYD6-AS1, FYTTD1, FZD1, FZD2, FZD8, G6PD, GABBR1, GABPA, GADD45B, GALE, GALK2, GALNT10, GAN, GANAB, GAPDH, GAPVD1, GAR1, GAR1-DT, GAREM1, GAS1, GAS1RR,
GAS7, GASK1B-AS1, GATA6, GATA6-AS1, GATAD2A, GATAD2B, GBA1, GCC2, GCH1, GCLC, GCLM, GDF15, GDPGP1, GEMIN5, GEMIN6, GEMIN7, GFM1, GFPT1, GGCX, GGPS1, GHRHR, GID8, GIGYF1, GIN1, GINM1,
GINS1, GIRGL, GJA3, GLB1L, GLCCI1, GLI4, GLIPR1L1, GLO1, GLOD4, GLUD1P3, GLUL, GMPR, GNAQ, GNG10, GNG5, GNL1, GNL2, GNL3, GNPNAT1, GNRHR2, GOLGA1, GOLGA7, GOLGA7B, GOLPH3, GOLT1A,
GORASP1, GORASP2, GOSR1, GOT2, GPHN, GPNMB, GPR146, GPR157, GPR158, GPR37, GPRC5A, GPRC5C, GPT, GREB1, GRHL1, GRHL2, GRHL2-DT, GRK6, GSAP, GSDMA, GSE1, GSPT1, GSS, GSTCD, GSTO1,
GSTP1, GTF2E2, GTF2H4, GTF2H5, GTF3C2, GTF3C2-AS2, GTF3C3, GTPBP2, GUCD1, GVQW3, GXYLT1, H1-2, H2AC13, H2AC17, H2AC25, H2AC7, H2BC13, H2BC17, H2BC18, H2BC5, H2BC7, H3-3B, H3C12, H4C11, H4C12,
H4C16, H4C2, H4C3, H4C4, H4C5, H4C6, H4C8, HADHA, HAGH, HAPSTR1, HAPSTR2, HAS2, HAUS6, HAUS7, HAX1, HBP1, HCFC1, HCG15, HCG27, HCG9, HCN3, HCP5, HDAC5, HDGF, HDGFL3,
HDLBP, HEATR1, HEBP2, HECTD4, HELQ, HELZ2, HERC4, HERPUD2, HERPUD2-AS1, HES1, HES4, HEXB, HEXIM2-AS2, HIBADH, HIBCH, HIC1, HIF1AN, HIGD1AP13, HINFP, HIP1, HIP1R, HIPK1, HIPK1-AS1, HIRA, HIST1H3B,
HIVEP1, HJURP, HJV, HK1, HLA-DMA, HLCS, HLTF, HMCN1, HMGA1, HMGB1, HMGB1P50, HMGB2, HMGN2, HMGN3, HMGN4, HMGXB3, HMOX2, HNRNPAB, HNRNPD, HNRNPF, HNRNPH3, HNRNPL, HNRNPLL, HNRNPUL1, HOOK1,
HOOK2, HOXA6, HPN, HPSE, HRAS, HRCT1, HRK, HROB, HS6ST1, HSD17B1, HSD17B6, HSDL2, HSP90AA1, HSP90B1, HSPA1A, HSPA1L, HSPA9, HSPB1, HTD2, HTRA2, HUS1, IBA57, IBA57-DT, ICMT-DT, ID1,
ID2, ID2-AS1, IDE, IDH1, IDS, IDUA, IER2, IER5L, IFT20, IFT38, IFT43, IFT88, IFTAP, IGF1R, IGFBP3, IGFBP4, IGFL4, IGFN1, IGHD3-16, IGHMBP2, IGSF9, IKBKG, IKZF2, IKZF4, IKZF5,
IL11, IL11RA, IL17RB, IL1RN, IL27RA, IL2RB, IL4R, IL5, IL6ST, ILF3, ILF3-DT, ILK, INF2, ING5, INHA, INKA2, INO80, INO80B, INO80B-WBP1, INPPL1, INTS10, INTS12, INTS14, INTS4, INTS5
